Structure: abdominal ventral transverse muscle 1 founder cell
Species: Drosophila melanogaster
Database: Alliance of Genome Resources curated wild-type expression
Description: Muscle founder cell that generates an abdominal ventral transverse muscle 1 fiber (Cox and Baylies, 2005).
Identifier: FBbt:01000632
Parent terms: is a muscle founder cell; part of embryonic abdominal segment

Genes expressed here (1):
- slou (slouch): (embryonic stage 11, immunohistochemistry) PMID:7557389; (embryonic stage 15, in situ reporter) PMID:20708593; 1 more
